Organism: Homo sapiens
Source: ChEA3 tissue library, all tissues
Content: genes co-expressed with the factor in samples of this tissue

Co-expressed genes (300):
POU5F1 CLDN6 VRTN SEPHS1 LIN28A LRRK1 PHC1 C13orf42 DNMT3B PODXL TRIM71 SLC7A3 HES3 CYP2S1 ABHD12B EPHA1 PHC1P1 RBPMS2 HHLA1 TENT5B GPC4 PRDM14 RCC2 FZD7 ZFP42
ARID3B LRRN1 LARGE2 SALL2 JARID2 CNMD USP44 L1TD1 SEMA6A GPR176 TCF7L1 CD24 LOC102724560 TEAD2 FOXH1 APELA RCOR2 CBS TERF1 FGFR1 SLC16A1 NLGN4X IGF2BP3 CECR2 NLN
CRIPTO NASP VASH2 PCDH1 HMGA1 UGP2 DPPA4 IGF2BP1 MAD2L2 PFAS NANOG MFGE8 FBN3 AASS CLN8 AKIRIN1 GLDC POLR3G RRAS2 FRAS1 PLA2G3 SCGB3A2 TRIM28 HMGB3 N4BP3
MSH2 ANOS1 FOXD3 PHGDH PSIP1 SNRPN LIN28B KIF26A NPM1 CBX2 JADE1 HNRNPM RPL39L F11R MTA3 PARP1 SMARCC1 NACC1 NUCLEOLIN SERBP1 PAICS SPINDOC PSAT1 TKT NKX1-2
DBN1 RBPMS SINHCAF PRMT1 ILF3 SFRP1 NANOGP8 G3BP1 HTR7 COL26A1 ZNF589 HNRNPA1 GFPT2 LAPTM4B ZIC5 XRCC5 WWC2 RP11-240B13.2 KLHDC7A AIF1L SOX13 G3BP2 UNG HNRNPD TDRP
CARM1 HSP90AB1 MDN1 ZBTB12 TEAD4 CDC25A SALL4 ALPL IPO5 HSPD1 CGNL1 PAWR LMNB1 PALM3 GULP1 KDM2B PGAM1 ZIC3 MYH10 HNRNPA2B1 TUNAR HNRNPAB KCNK5 CHAF1A SMARCD1
MCM5 ADAMTS7 PPM1B UTF1 GJA1 ESRP1 SMO ARHGEF19 LMNB2 PELP1 SLC7A8 NR6A1 EPHX3 MCM3 USO1 FAM220CP BEND3 RAC3 RASL11B NT5DC2 TRIM24 FBXL19 SMPDL3B GINS1 GABRB3
BUB1B EIF2AK4 SFRP2 MCM4 TCF3 KLRG2 GLI2 COL18A1 AP1M2 BEND4 USP28 EPHB4 LDHB CAD HIP1 HNRNPC ADAMTS19 KDM1A TCOF1 EHMT2 CTB-50L17.10 GAL HSD17B4 CARHSP1 PIF1
YBX2 SLC39A1 SSB VCL IGLON5 PTBP1 WDHD1 NUP205 CNN2 AHCY KDM4A SERPINH1 DAZAP1 VANGL2 CACHD1 ICMT ANKRD18CP GATAD2A PRKCI ZNF219 NFE2L3 PPP1CC SLC29A1 LARP1 SALL1
CDCA7L OLFM2 RP11-520B13.8 STK26 KHSRP GLB1L3 UBE2K TGIF1 RAB34 PLCXD1 QSER1 TET1 HNRNPA0 RAB17 LSR FADS2 ZDHHC22 PDZD4 DESI2 TUBB PLCB3 PIMREG B3GNT7 ANKS6 SUPT16H
CTBP2 LRAT SLC2A3 TMEFF1 NALF2 NODAL AK4 ERCC2 GRIK5 TRIML2 ZNF649 LARS1 RNF44 NSD1 SLC39A10 HNRNPA3 GRID2 ETV4 FGFR4 KNOP1 NAP1L1 DSCC1 BCL9 GALNT17 TSR1
TTLL12 HNRNPL FHIP1A SPRY4 ADD2 SLC25A13 MLEC ZNF732 PMM2 ARMCX2 SYNGAP1 CDC6 MIS18A ATXN3 HNRNPA3P6 DSG2 JPT2 PPAT RFWD3 RRP1B ZMYM3 ZNF423 XRCC6 ATIC NUDT15

Transcription factor: ZSCAN10 (zinc finger and SCAN domain containing 10)
